Organism: Homo sapiens
Source: miEAA, miRPathDB GO Biological process mature

microRNAs (2):
hsa-miR-30a-5p, hsa-miR-1-3p

microRNA set: cell volume homeostasis
